# angioblast cell differentiation

Organism: Danio rerio
Source: FishEnrichr library Phenotype GeneRIF Predicted zscore
Set type: genes predicted for the term from their co-expression with genes already linked to it

Genes (98):
hspa12b, tek, rock2a, cdh2, rpl22, lpp, wls, cxcl12b, ephb4b, frem1b, efnb2b, popdc2, zeb1b, atoh8, vegfc, tnnt2a, sox18, kcnh6a, erg, ptges, aqp1a.1, rnf207b, sulf1, nppa, cemip2,
gas6, vclb, kdm6bb, lmo2, egfl7, stab2, zfpm1, hspb11, her2, msna, ednraa, fam53b, plod1a, hoxc9a, srgap2, dtnba, rpl36, gna12a, flt1, tbx20, fhl1b, fgf3, gpib, hspb7, amotl2a,
mylk3, yap1, cmlc1, sox7, dll4, esama, qkia, acvrl1, flt4, alcama, hey2, msrb3, foxc1a, tmem88a, cdh5, tgfb2, crip2, lyve1b, kdrl, p4ha2, dusp6, smad1, tie1, mcamb, rps19,
urp1, rbm24a, cyp1c1, lrrc39, gata5, etsrp, zeb2a, aqp8a.1, foxc1b, nppb, rap1b, cav1, gli2a, klf6a, cnn2, nrarpa, hoxd4a, calcrla, sfrp5, jam3b, bmp10, jdp2b, meox1
